# autosomal recessive intellectual developmental disorder 13

Organism: Homo sapiens
Source: Rat Genome Database disease ontology annotations
Evidence codes: EXP inferred from experiment; IAGP association of genotype and phenotype

An autosomal recessive intellectual developmental disorder that has material basis in homozygous mutation in the TRAPPC9 gene on chromosome 8q24.

Genes annotated directly (1):
- TRAPPC9 (trafficking protein particle complex subunit 9): EXP from CTD; IAGP from ClinVar; IAGP from OMIM; 5 more

Identifier: DOID:0081098
Synonyms: intellectual disability, autosomal recessive 13; INTELLECTUAL DISABILITY-OBESITY-BRAIN MALFORMATIONS-FACIAL DYSMORPHISM SYNDROME; mental retardation, autosomal recessive 13; MRT13; TRAPPC9-RELATED CONDITION; TRAPPC9-RELATED DISORDERS
Parent terms: is a autosomal recessive intellectual developmental disorder
